Organism: Rattus norvegicus
Source: Rat Genome Database disease ontology annotations
Evidence codes: ISO sequence orthology; ISS sequence or structural similarity

Genes annotated directly (14):
- Abca4 (ATP binding cassette subfamily A member 4): ISO from ClinVar PMID:10413692
- Best1 (bestrophin 1): ISO from ClinVar
- Cc2d2a (coiled-coil and C2 domain containing 2A): ISO from ClinVar PMID:16199547
- Crb1 (crumbs cell polarity complex component 1): ISO from ClinVar PMID:10508521
- Mertk (MER proto-oncogene, tyrosine kinase): ISO from ClinVar PMID:28492532
- Ofd1 (Ofd1 centriole and centriolar satellite protein): ISO from ClinVar PMID:11179005
- Pde6a (phosphodiesterase 6A): ISO from ClinVar PMID:16199547
- Pde6b (phosphodiesterase 6B): ISO from OMIM; ISO from ClinVar PMID:16199547; ISS from MouseDO
- Prpf3 (pre-mRNA processing factor 3): ISO from ClinVar PMID:11773002
- Prph2 (peripherin 2): ISO from ClinVar PMID:10627133
- Rp1l1 (RP1 like 1): ISO from ClinVar
- Rpe65 (retinoid isomerohydrolase RPE65): ISO from ClinVar PMID:18539930
- Ush2a (usherin): ISO from ClinVar PMID:10729113
- Znf408 (zinc finger protein 408): ISO from ClinVar

Disease: retinitis pigmentosa 40
A retinitis pigmentosa that has material basis in mutation in the PDE6B gene on chromosome 4p16.
Identifier: DOID:0110375
Synonyms: Rod-cone dysplasia 1; Rod-cone dysplasia 1a; RP40
Parent terms: is a autosomal recessive disease; is a retinitis pigmentosa
